# AGGCGGU

Organism: Gallus gallus
Source: miEAA, miRBase Seed family mature

microRNAs (1):
gga-miR-1680-3p
